# MOTN1 HAEMATOPOIETIC AND LYMPHOID TISSUE

Organism: Homo sapiens
Source: Enrichr library Cancer Cell Line Encyclopedia
Set type: genes highly expressed in a cancer cell line relative to other lines
Resource: https://portals.broadinstitute.org/ccle/home

Genes (478):
SEPTIN1, AAK1, ABCD2, ABI3, ACBD4, ACTN3, ADAM8, ADCY4, ADGRG5, ADHFE1, AGFG2, AGO4, AKNA, ALDH8A1, ALOX5AP, AMT, ANGEL2, ANKRD34A, AOAH, APBA1, APOBR, APOL3, ARAP1, ARHGAP10, ARHGAP25,
ARHGAP30, ARHGEF1, ARID5A, ARMC2, ARSG, ASB2, ASXL2, ATP12A, ATP8B4, ATXN7L3, B3GALT4, BATF3, BECN1, BEND4, BEST4, BFSP2, BLK, BMF, C18orf54, C1orf162, CACNA2D4, CAGE1, CBX7, CCDC102A, CCDC178,
CCDC85A, CCDC88B, CCL1, CCL5, CCR1, CCR2, CCR3, CCR5, CCR7, CCR9, CD101, CD160, CD2, CD226, CD244, CD247, CD3D, CD3G, CD4, CD40LG, CD48, CD6, CD74, CD86, CD8B,
CD93, CD96, CDC42SE2, CDYL2, CEACAM21, CHST12, CIDEB, CIITA, CIMAP2, CLDND2, CLEC12A, CLEC2D, CNBD2, COL6A5, COL9A2, COLQ, CORO7, CST7, CTDSP1, CTLA4, CTRL, CTSW, CTXN3, CXCL13, CXCR3,
CXCR6, CXorf65, CXXC4, CYP27B1, CYTH4, DAPK2, DCAF8, DDHD1, DDIT4L, DENND1C, DIP2A, DNAH8, DOK2, DORIP1, DRC2, DRC9, DTHD1, EED, EIF4E3, EML3, ENTPD1, EOMES, EPCIP-AS1, EVC2, EZH1,
FAM209A, FAM209B, FAM30A, FAM53B, FAM89B, FASLG, FAXC, FCGR3B, FCHSD1, FDX1, FGD3, FGFBP2, FGL2, FGR, FLJ32255, FLT3LG, FMNL1, FRAT1, FSIP1, FTCDNL1, FYB1, GAB3, GALM, GBP5, GFI1,
GIMAP4, GIMAP6, GIMAP8, GNGT2, GNLY, GPR132, GPR15, GPR171, GPR174, GPR18, GPR25, GPR68, GPR88, GPRIN3, GPSM3, GRAP2, GTSF1L, GVINP1, GZMA, GZMB, GZMH, GZMK, GZMM, H6PD, HAR1A,
HAVCR2, HBD, HCG26, HCST, HDAC10, HEATR9, HELZ, HHLA2, HIC1, HIPK1, HLA-DMB, HLA-DOA, HLA-DOB, HLA-DPB1, HLA-DQB1, HLA-DRB6, HOPX, HOXB4, HOXB9, HSH2D, HSPA1L, HUWE1, ICOS, IDUA, IFNG,
IKZF1, IL12A, IL12RB1, IL12RB2, IL16, IL17A, IL23R, IL26, IL2RA, IL2RB, ILDR1, INPP4A, IPCEF1, IRF4, IRF5, ITGAL, ITGB7, ITK, ITM2A, JAKMIP1, JAML, KCNH4, KCNK5, KCTD7, KLRB1,
KLRC3, KLRC4, KLRD1, KLRG1, LAG3, LAX1, LCAT, LCK, LCP2, LILRB1, LIMD2, LIME1, LINC-PINT, LINC00324, LINC00427, LINC00852, LOC100128590, LOC100128909, LOC100129104, LOC100130581, LOC100131096, LOC100131733, LOC100288092, LOC100498859, LOC100505518,
LOC100505545, LOC100505564, LOC100505576, LOC100505609, LOC100505908, LOC100506047, LOC100506108, LOC100506373, LOC100506459, LOC100506546, LOC100506776, LOC100506779, LOC100506791, LOC100506907, LOC100652952, LOC144571, LOC155060, LOC283588, LOC283693, LOC284632, LOC285972, LOC339894, LOC386597, LOC400604, LOC401320,
LOC401463, LOC643733, LOC644794, LOC728175, LOC79015, LRRN3, LSP1, LTA, LTB4R, LY9, MADD, MAF, MAP3K20-AS1, MAP4K1, MAST3, MBP, MCF2L2, MEI1, MIIP, MIR29C, MLC1, MMP25, MOB3A, MRPL10, MSC,
MSS51, MVB12B, MYCBPAP, MYO1F, MYO1G, MYO3B, MYO9B, N4BP2L2-IT2, NAA40, NCALD, NCR1, NCR3, NISCH, NKG7, NLRC3, NLRP1, NMUR1, NOVA2, NTRK2, OSBPL7, OSTF1, OTOF, OTOGL, P2RY10, PARP15,
PCP2, PDE4A, PGBD2, PIK3CD, PIK3R5, PIK3R6, PLEK, PLEKHF1, PLEKHO2, PLG, PM20D1, PMCH, PP12613, PPM1M, PPM1N, PPP1R16B, PRDM8, PRF1, PRKCB, PROK2, PRSS30P, PSD4, PSMA8, PSTPIP1, PTPN22,
PTPRC, PTPRN2, PYROXD2, QTMAN, RAB37, RAB8A, RAPGEF1, RASAL3, RASGRP4, RASSF1, RASSF5, RBL2, RBPJ, RGL4, RGS14, RGS18, RIPK3, RNF166, RORA, RORB, RRN3P2, RUNX1, RXFP1, S1PR5, SASH3,
SAYSD1, SCML4, SCYL3, SEC31B, SELPLG, SEMA4D, SH2D1A, SH2D1B, SH2D2A, SH2D3C, SH3BP1, SH3BP2, SHISAL2A, SIGLEC17P, SKAP1, SLA, SLA2, SLAMF6, SLC14A2, SLC25A20, SLC25A42, SLC25A53, SLC38A12, SLC9A5, SMARCAL1,
SMIM43, SNX29, SP140, SPAG5-AS1, SPATA13, SPEF2, SPINK13, SPINK6, SPOCK2, ST6GALNAC6, STAT4, STAT5B, STK10, STPG1, STX11, SUN2, SYTL3, TBC1D10C, TBC1D25, TBC1D2B, TBX21, TEPSIN, TEX12, THBS4, THEMIS,
TLL1, TMC8, TMEM71, TMIGD2, TMPRSS3, TNF, TNFRSF11A, TNFRSF1B, TNFRSF25, TNFRSF8, TNFSF14, TNIP3, TOGARAM2, TP63, TP73, TPRG1, TRAC, TRAF1, TRAF3IP3, TRANK1, TRAPPC10, TRAT1, TRAV13-2, TRAV16, TRAV17,
TRAV20, TRAV8-6, TRBC2, TRERF1, TRIM69, TSPOAP1, TTLL1, TUBGCP6, TYK2, UBASH3A, UCN, USP20, UTS2, VCF1, VPS13D, WAS, YJU2B, YPEL1, ZAP70, ZBTB12, ZFP57, ZFYVE28, ZNF142, ZNF490, ZNF524,
ZNF672, ZNF767P, ZNF831
